Organism: Mus musculus
Source: Alliance of Genome Resources disease annotations
Evidence codes: IEA electronic annotation; TAS traceable author statement

Associated genes (2):
- Slc17a8 (solute carrier family 17 (sodium-dependent inorganic phosphate cotransporter), member 8): implicated, TAS (Slc17a8<tm1Selm>) PMID:18674745 | implicated via orthology, IEA based on SLC17A8 (Hsa)
- Trpv4 (transient receptor potential cation channel, subfamily V, member 4): implicated, TAS (Trpv4<tm1Msz>) PMID:15925108

Disease: autosomal dominant nonsyndromic deafness 25
An autosomal dominant nonsyndromic deafness that is characterized by postlingual onset in the second-sixth decade of life with high frequency progressive hearing loss and has material basis in mutation in the SLC17A8 gene on chromosome 12q23.
Identifier: DOID:0110555
Synonyms: autosomal dominant deafness 25; AUTOSOMAL DOMINANT NONSYNDROMIC HEARING LOSS 25; DFNA25; SLC17A8-RELATED CONDITION
Parent terms: is a autosomal dominant nonsyndromic deafness
